# mmu-miR-331-5p

Organism: Mus musculus
Source: DIANA-TarBase v9

Targets supported by HITS-CLIP (54):
Abca1, Atp13a3, Dctn3, Plec, Trip12, Dars1, Plag1, Hspe1, Ackr3, Uty, Synrg, Fbxo32, Flnc, Sun2, Atp5f1b, Mff, Itga1, Cmtm6, Coro1b, Itga3, Ap5b1, Ryr2, Mbip, Golgb1, Ccne2,
Ubr5, Usp15, Psmc5, Aldob, Csf1, Strip2, Pde4a, Hif1an, Ugcg, Rnf19a, Marchf9, Abca2, Rpp25l, Chd7, Cul2, Exd2, Cdc23, Avl9, Herc2, Zwint, Cat, Sec24c, Rab21, Sertad3, Usp28,
Sh3pxd2a, Psmb6, Klhl40, Mcrip2
